Organism: Mus musculus
Source: MSigDB 2026.2.Mm, Mammalian Phenotype Ontology

Members (422):
Wbp1l, Mecp2, Fbxo42, Pcdh18, Ube4a, Mrpl39, Poli, Il25, Rab3gap2, Smim20, Elmod1, Nrip3, Six1, Gjd3, Pierce2, Kcne4, Hspg2, Pcdhb9, Senp2, Dmp1, Atp1b1, Irx3, Pacsin2, Nfat5, Tmem256,
Slc18a2, Mmp9, Cct3, Cyp27a1, Nhs, Clcf1, Mmaa, Rangrf, Epha3, AB124611, Gt(ROSA)26Sor, Maged1, Asph, Sdk1, Slc13a5, Iah1, Lamtor3, Abcc9, Tspan12, Selenot, Rxra, Ntf5, Foxp2, Casz1, Eya3,
Kl, Spty2d1, Eva1a, Uhrf2, Dsg2, Ecrg4, Obp2b, Svep1, Esrrg, Rest, Spa17, Spata45, Ank2, Scarb1, Dcps, Mmp13, Acad11, Sccpdh, Setd2, Arl5a, Eml4, Mir1a-1, Xirp1, Gba1, Hadhb,
Frmd6, Slc2a8, Brd3, Dhx15, Pepd, Spag7, Klf16, Sh3tc2, Pglyrp3, Atp2b3, Pipox, Nadsyn1, Rfc5, Ano6, Fsd2, Lep, Rbm20, Cap2, Hcn3, Mxd4, Mybpc3, Prdm12, Enkd1, Tor1a, Ypel2,
Cacna1d, Ubl7, Clcnkb, Des, Kcnab1, Kin, Fcgr3, Fastkd5, Slc22a15, Slfn1, Flywch2, Sox8, Snca, Vdac3, Barx1, Morc4, Dll1, Topors, Kcne3, Myo6, Gpr150, Trim55, Ppp2r5c, Ssu2, Fam161a,
Lcorl, Fbn2, Lamp2, Atp8b1, Ebf2, Tex2, Cbl, Cecr2, Fbrsl1, Pitx3, Got1, Rnf10, Lmtk2, Cacna1g, Arv1, Srsf5, Nup155, C2cd4a, Tbcc, Rbl1, Sfswap, Slc29a1, Psors1c2, Slc41a2, Enpp1,
Mto1, Trip13, Slc6a6, Impact, Tat, Kctd19, Zc3h7b, Fbxw18, Eif4b, Gnl1, Wdr6, Atg5, Zdhhc22, Ryr2, Arsj, Dpp8, Ccr6, Trmt1, Wdfy1, Calm2, Pitx2, Hopx, Zbed6, Rnf166, Tox,
Tnnt2, Th, Scn10a, Cacna1c, Zfp804a, Calm1, Kcna1, Nkx2-5, Foxo3, Plscr1, Ggnbp2, Rab33b, Nhlh1, Phactr4, Zdhhc5, Ogn, Mylk3, Zfp541, Gipc3, Slc5a10, Masp1, Gnb5, Limd1, Chrdl1, Gsk3a,
Cldn12, Gcsh, Il18r1, Nos1ap, Zng1, Mtg1, Dsp, Usp53, Slc30a5, Psd3, Scoc, Mrgprd, Ino80, Dnajc5b, Chchd10, Tnf, Gla, Smpdl3a, Homer2, Kcna7, Rex1bd, Col6a3, Eprs1, Ighmbp2, Ccdc28a,
Sh3tc1, Dusp11, Gria2, Rgs6, Ctif, Ndufa6, AI429214, Ctsa, Stambp, Gsta4, Gtf2h3, Mmp7, Mtmr6, Ehhadh, Gabra2, Ndrg1, Laptm4a, Ldb3, Cmya5, Vsig8, Bbox1, Tbx3, Fnip1, Parp2, Pgap4,
Ap1s3, 1700030J22Rik, Sp4, Pdzk1ip1, Slc29a3, Vegfb, Xirp2, Sval1, Lilrb4b, Asxl2, Scyl1, Srrm1, Alpl, Egfr, Cyp4b1, Spock1, Kcnq1, Fhod1, Ubap2l, Ctsl, Agpat1, Ubr7, Mir208a, Bnipl, Tmem60,
Zfp395, Sun5, Camk2d, Lmod2, Lmod3, Mvb12a, Idua, Popdc2, Tagln2, Scn5a, Dmd, Nalf1, Enox1, Fam13b, Usp35, Emd, Lemd2, Gja5, Smarcc2, Rnd2, Col1a1, Gjc1, Prkag2, Afap1l2, Efhb,
Sgcd, Ak4, Cxadr, Pak2, Scarb2, Popdc1, Gaa, Awat1, Dmpk, Ing5, Mindy2, Gatm, Lmna, Thoc6, Mgrn1, Ptpn18, Igfbp3, Hnrnpa1, Ermp1, Mmab, Map9, P3h1, Klhl29, Chmp2b, Gabre,
Hcn1, Eri2, Rab4a, Syne1, Cdh13, Erbb2, Ist1, Tbx5, Akap10, Hyls1, Nrcam, Tfap4, Aff2, Asap1, Kel, Ccin, Eno2, Nicn1, Tnip1, Kcnj8, Hcrt, Ssh2, Pygm, Sycp3, Scn1a,
Pcm1, Ttc29, Prkab1, Spg11, Elovl5, Try10, Cox7a2l, Strip2, Vegfa, Acsl5, Myh4, Vcl, Smad7, Setd3, Il33, Gbp2, Ptp4a2, Thg1l, Tex21, Carf, Hipk3, Scn3b, Unc45a, Rwdd3, Gnb2,
Gpbp1, Cbx1, Thra, Il2ra, Rcan3, Nsun5, Ndufa7, Cldn19, Scube3, Gsk3b, Irgq, Nfic, Kcnip2, Bicra, Gde1, Usp38, Cpa5, Ndufa8, Nav1, Tmem203, Dnaaf1, Dgkb, Mir1a-2, Golt1b, Ucp1,
Eif3k, Tnfrsf17, Smo, Rrad, Zfp280d, Sorbs2, Kcne1, Dennd5b, Tg, Gja1, Cct8l1, Mypn, Hcn2, Anapc7, Btnl4, Gpalpp1, Sppl3, Pdcd7, Esrra, Synpo2, Metap1, Mettl6

Gene set: MP_ABNORMAL_IMPULSE_CONDUCTING_SYSTEM_CONDUCTION
any functional anomaly in the impulse-conducting system composed of modified cardiac muscle and having the power of spontaneous rhythmicity and conduction more highly developed than the rest of the heart
Exact source: MP:0003137
